Organism: Mus musculus
Source: Gene Ontology annotations
Aspect: biological process
Evidence codes: IEA electronic annotation; ISO sequence orthology

Genes annotated directly (3):
- Scn1b (sodium channel, voltage-gated, type I, beta): involved in, ISO
- Scn2b (sodium channel, voltage-gated, type II, beta): involved in, ISO; IEA
- Scn3a (sodium channel, voltage-gated, type III, alpha): involved in, ISO

GO term: response to pyrethroid
Any process that results in a change in state or activity of a cell or an organism (in terms of movement, secretion, enzyme production, gene expression, etc.) as a result of a pyrethroid stimulus. Pyrethroids are a group of growth regulators, analogous to insect juvenile hormones, that interfere with the development of insect larvae and are used in the control of insects that are harmful in the adult stage.
Identifier: GO:0046684
Parent terms: is a response to insecticide
